familial progressive retinal dystrophy-iris coloboma-congenital cataract syndrome
Homo sapiens, GenCC gene-disease validity submissions

Identifier: MONDO:0014747

Genes (1):
- MIR204 (microRNA 204): limited (autosomal dominant, Ambry Genetics); strong (autosomal dominant, Labcorp Genetics (formerly Invitae)) PMID:26056285; limited (autosomal dominant, G2P); moderate (autosomal dominant, PanelApp Australia) PMID:26056285 PMID:37321975; 1 more
